# PBX3 (PBX homeobox 3)

Organism: Homo sapiens
Source: ChEA3 tissue library, osteoblast
Content: genes co-expressed with the factor in samples of this tissue

Co-expressed genes (300):
HMX1, MPO, JPH1, POU3F2, BMP7, GALNT13, PRAME, FCER1A, CHRNG, XIRP2, MYOG, LBX1, NKX3-2, CHRNA1, RP11-723C11.2, RP11-775A1.2, ALPK3, MYBPC1, TNFRSF13C, SFRP5, MYMK, ACTA1, NOP56P2, CBFA2T3, GZMB,
KCNQ2, ADGRA1, WNT3A, BPIFA1, DUX4L13, GH2, IGHVII-65-1, NPY5R, ELAVL2, ACTC1, XAGE1A, LHX6, RAPSN, PAX7, MYH7, AC006022.4, AF238380.8, FAM166AP1, FGF4, FIGLA, IL6RP1, MS4A13, OR7E83P, RP11-230C9.1, RP5-1100H13.3,
RP5-831C21.1, SPIC, TRIM49D1, YY1P1, MYBPH, MYO3A, RP11-320N7.1, TRIM58, C6orf15, SAGE1, TNNI1, CHRND, GATA4, RBFOX1, GPR179, L1CAM, NKX2-1, MSTN, SMYD1, OR10R3P, DUSP9, PRRT4, DUSP13B, GABRA3, GATA5,
NCAPGP2, BECN2, MAGEA2, PLPPR3, MEPE, SOX8, MYF5, AC079987.2, RP13-26D14.2, OR2W3, CDH15, MYOD1, AC006548.26, AC073464.11, AP000362.1, CASP1P1, CH17-60O17.1, CH17-60O17.4, CTD-2272G21.1, CTD-2526L21.2, CTD-2587H24.4, CTD-2651B20.2, CYP4F32P, DUX4L10, DUX4L11,
DUX4L14, DUX4L15, ENSAP3, FAM8A3P, FGFR1OP2P1, GKN3P, HBZ, HMGB1P29, IGHV3-42, IGHV3-79, IGLV3-29, IGLV7-46, KRTAP8-2P, LA16C-349E11.1, MGAT2P1, MRPL50P1, MTCO2P4, MYCLP2, NCOR1P3, OR8S21P, PPP1R2P5, RP11-1149M3.2, RP11-130N24.2, RP11-16F15.4, RP11-179A10.3,
RP11-197B12.1, RP11-294C11.11, RP11-294C11.3, RP11-300I6.5, RP11-366M4.14, RP11-408E5.4, RP11-432M8.19, RP11-544M22.3, RP11-636N17.1, RP11-983G14.2, RP4-607J2.1, RPP40P2, SSR1P2, TRBV12-2, TRIM43CP, UGT1A5, USP17L12, USP17L21, VDAC1P12, VN1R91P, MAGEB2, UNCX, GAGE12C, GAGE12D, PPP1R26P3,
RP1-66C13.4, RPL7P3, TRIM51BP, MYO18B, VGLL2, SHD, AMH, IRS4, F13A1, RP6-24A23.6, KLHL40, AVPR2, UTF1, FEV, CAV3, CIR1P2, ARHGAP4, MUSK, HOXB3, RP1-302G2.5, KCNH2, ARPP21, MSI2, SOX21, TAC3,
PRR35, KLHL41, ST8SIA5, WT1, MNX1, ASB5, NRAP, TNNC1, DOK7, NPY, MYL2, POU4F1, TNNT2, HOXB6, EN2, CDX2, EPHA7, SLITRK5, LIN28B, MYL1, FOLR1, PAGE2, MYL11, SGCA, MAGEB6,
SP9, HOXB5, FOXD3, MAPK15, FNDC5, HAND1, UTS2R, CT45A10, BEND4, HOXB8, ELMOD1, TNNT3, HS3ST5, RBM24, MEGF10, NNAT, MMP9, SFTA3, FITM1, NKX2-4, TRIM55, FRMPD1, CRACD, PDX1, NEB,
HOOK1, NES, PRF1, LRRC17, LHX1, MAGEA1, SLC17A6, KLK8, FAM163B, PAGE5, NGFR, GATA3, OR14K1, TRIM48, FLT4, MB, SBK2, CAMKV, TRGV2, ADGRB1, ANKRD18A, C14orf180, MYCL, GATM, HOXB9,
OR2L1P, IGLV11-55, TCF15, PAWRP1, CHRNA4, FXYD6-FXYD2, LMOD2, KIF26A, WSCD1, PITX3, AC144838.2, OR4K3, OR5D3, RP11-261B23.2, RP11-361M10.4, TRIM53BP, CKM, PRDM13, OR4F4, JAG2, GBX1, SLC35F1, ITPRID2, MATK, C19orf33,
MAGEA4, CRPP1, RP11-641A6.8, CORO7, ARL14EPL, LTK, EPHA8, NKX2-8, TBX20, NUP210P1, RP11-169D4.4, RPL23AP28, OLIG2, COX6A2, Z98941.1, SLC6A16, RYR1, RP11-34E5.4, TP73, NKAIN4, HBB, NCAM1, RASGRF1, TC2N, FOXG1
